Kinase: MAP3K10 (mitogen-activated protein kinase kinase kinase 10)
Species: Homo sapiens
Database: KEA3, prePPI library
Content: binding partners predicted by PrePPI

Interacting proteins (1061):
AAK1 ABI1 ABI3 ABL1 ABL2 ACR ACVR1B ACVR1C ACVR2A ACVR2B ACVRL1 ADAD2 ADIPOQ ADORA1 ADPRHL1 ADRA2A ADRA2B ADRA2C ADRB2 AGAP3 AHI1 AIDA AJAP1 AKT1 AKT1S1
AKT2 AKT3 ALK ALPK3 ALX3 ALX4 AMHR2 AMPH ANKK1 ANKRD24 ANKRD33B ANKRD34A ANKRD37 ANKRD42 ANKRD9 AP2A1 AP2A2 APC APC2 APOA5 APP AR ARAF ARHGAP27 ARHGAP32
ARHGAP33 ARHGAP4 ARHGEF12 ARHGEF16 ARHGEF17 ARHGEF19 ARHGEF2 ARHGEF37 ARHGEF38 ARHGEF4 ARHGEF5 ARHGEF6 ARHGEF7 ARHGEF9 ARMC5 ARRB2 ASAP1 ASAP2 ASB10 ASB16 ASB18 ASPG ATM AURKA AURKB
AURKC AXIN1 AXL AZU1 BACE2 BAD BAG1 BAG3 BAG6 BAHCC1 BAIAP2 BAIAP2L2 BARHL1 BCAR1 BCL3 BCL9L BCR BIRC7 BLK BMP10 BMPR1A BMPR2 BMX BOK BOLL
BORCS6 BRAF BRCA1 BRSK1 BRSK2 BTK BTRC BUB1 BUB1B C11orf42 C1QTNF2 C2CD4C CAD CALML3 CAMK1 CAMK1D CAMK1G CAMK2A CAMK2B CAMK2D CAMK2G CAMK4 CAMKK1 CAMKK2 CAMKV
CARD10 CARD14 CARD9 CARMIL3 CASK CASKIN1 CASP10 CBARP CBL CBLB CBLC CBX4 CC2D1A CCAR2 CCK CCKBR CCNA2 CCNB1 CCND1 CCND2 CCND3 CCNE1 CCNF CCNG1 CCNK
CCNO CCNP CCNY CD2 CD27 CD2AP CD5 CD74 CD81 CD8A CDC25A CDC42 CDC42BPA CDC42BPB CDC42BPG CDC42EP5 CDIP1 CDK1 CDK10 CDK11B CDK12 CDK13 CDK14 CDK15 CDK17
CDK18 CDK2 CDK20 CDK3 CDK4 CDK5 CDK5R1 CDK5R2 CDK6 CDK7 CDK9 CDKL1 CDKL2 CDKL3 CDKL5 CDKN1A CDKN1C CDKN2A CEACAM1 CELA1 CELA3B CELF3 CHADL CHEK1 CHEK2
CHRNA3 CHRNA4 CHRNA7 CHRNB2 CHUK CIDEA CIDEC CILK1 CILP2 CISH CIT CLK1 CLK2 CLK3 CLK4 CLTC CMA1 CNKSR1 CNTD1 COPS2 COQ8B CRACDL CRK CRKL CRYAA
CSF1R CSK CSNK1A1L CSNK1D CSNK1E CSNK1G1 CSNK1G2 CSNK2A1 CSNK2A2 CTNNB1 CTRB1 CTRB2 CTRC CTRL CTSG CTTN CXCR4 DAB1 DAG1 DAPK1 DAPK2 DAPK3 DAXX DBNL DCC
DCLK1 DCLK2 DCLK3 DDR1 DDR2 DEDD DGKQ DGKZ DIPK1B DIPK2B DLG4 DLGAP1 DLGAP2 DLGAP3 DLGAP4 DMPK DNM1 DNM1L DNM2 DNMBP DOCK1 DOCK3 DRD2 DRD4 DSTYK
DUSP10 DUSP3 DUSP8 DUSP9 DVL1 DVL2 DVL3 DYRK1A DYRK1B DYRK2 DYRK3 EDA2R EDN1 EFCAB6 EFS EGFR EGR4 EIF2AK1 EIF2AK2 EIF2AK3 EIF2S1 EIF5A ELANE ELMO3 EME2
ENG EP300 EPHA1 EPHA10 EPHA2 EPHA3 EPHA4 EPHA5 EPHA6 EPHA7 EPHA8 EPHB1 EPHB2 EPHB3 EPHB4 EPHB6 EPO EPS8L2 EPS8L3 ERBB2 ERBB3 ERBB4 ERCC6 ERN1 ERN2
ERRFI1 ESPN ESPNL ESR1 F10 F11 F12 F2 F7 FAM110D FAM171A2 FASLG FBXO46 FCER1A FCN2 FEM1A FER FES FGD1 FGD2 FGD4 FGF12 FGF14 FGF21 FGF23
FGF4 FGFR1 FGFR2 FGFR3 FGFR4 FGR FLT1 FLT3 FLT4 FOXN4 FOXO1 FOXO4 FOXP3 FRK FRS2 FUT8 FYB2 FYN FZR1 GAB1 GAB2 GAB4 GARS1 GAS2L2 GDF2
GDF7 GFRA4 GJD3 GNA11 GNAI2 GNAQ GNAS GNAZ GNB1L GNG3 GP6 GPANK1 GPR150 GPRIN1 GPS2 GRAP GRAP2 GRAPL GRB10 GRB2 GRIN2B GRIN2C GRIN3B GRK1 GRK2
GRK4 GRK5 GRK6 GRK7 GRM1 GRM4 GSG1L GSK3A GSK3B GUCY2C GUCY2D GUCY2F GZMB GZMH GZMM HACD3 HCK HCLS1 HCRT HDAC3 HDAC4 HGF HGS HIPK1 HIPK2
HIPK3 HIPK4 HMX3 HOXB1 HPCA HRAS HRH3 HSPA12B HTT HUNK IBTK IDUA IFNL1 IFNLR1 IGF1 IGF1R IKBKB IKBKE IKBKG IL11 IL1B IL27 IL31RA IL34 IL6ST
ILK INPP5D INPP5J INPPL1 INSR INSRR IQSEC2 IQSEC3 IRAK1 IRAK2 IRAK3 IRAK4 IRS1 IRS2 ITCH ITGA1 ITGA5 ITGB2 ITGB3 ITK ITPR3 ITSN1 ITSN2 JAK1 JAK2
JAK3 JAKMIP1 JUN KALRN KANK3 KDM6B KDR KIF17 KIF3A KIF3B KIFAP3 KISS1R KIT KLK1 KLK10 KLK13 KLK2 KLK3 KLK4 KLK5 KLK7 KLK8 KLKB1 KNDC1 KNG1
KRAS KSR1 KSR2 LALBA LATS1 LATS2 LCK LIMK1 LIMK2 LMOD3 LMTK1 LMTK2 LMTK3 LPAR2 LPAR3 LRFN4 LRRK1 LRRK2 LSM11 LTBR LTK LYN LYZL1 LYZL4 MADD
MAK MAP2K1 MAP2K2 MAP2K3 MAP2K4 MAP2K5 MAP2K6 MAP2K7 MAP3K1 MAP3K10 MAP3K11 MAP3K12 MAP3K13 MAP3K14 MAP3K15 MAP3K19 MAP3K2 MAP3K20 MAP3K21 MAP3K3 MAP3K4 MAP3K5 MAP3K6 MAP3K7 MAP3K8
MAP3K9 MAP4K1 MAP4K2 MAP4K3 MAP4K4 MAP4K5 MAPK1 MAPK10 MAPK11 MAPK12 MAPK14 MAPK15 MAPK3 MAPK4 MAPK6 MAPK7 MAPK8 MAPK8IP1 MAPK8IP2 MAPK8IP3 MAPK9 MAPKAPK2 MAPKAPK3 MAPKAPK5 MAPKBP1
MARCHF11 MARK1 MARK2 MARK3 MARK4 MASP1 MASP2 MAST1 MAST2 MAST3 MAST4 MASTL MATK MBD6 MCF2L MDFI MDFIC MDM2 MEN1 MERTK MEX3B MIA2 MIB2 MINK1 MLLT1
MLXIPL MNMIP1 MNT MOK MOS MRE11 MST1R MTOR MUL1 MUSK MYH9 MYLK MYLK2 MYLK3 MYLK4 MYO3A MYO3B MYO7B MYOD1 NBN NCF1 NCK1 NCK2 NCKIPSD NCOR1
NCOR2 NEBL NEK10 NEK11 NEK2 NEK3 NEK4 NEK5 NEK6 NEK8 NEK9 NEUROD1 NF2 NFKBIA NFKBID NFKBIL1 NGEF NHSL1 NHSL3 NIM1K NKX2-5 NKX6-2 NLK NLRP12 NOTCH1
NOTCH2 NOTCH3 NOTCH4 NOX5 NOXA1 NOXO1 NPHP1 NPHS1 NPR1 NPTN NR4A1 NRARP NRBP1 NRBP2 NRG2 NRK NRTN NTRK1 NTRK2 NTRK3 NUAK1 NUAK2 NUB1 NUTM2F NUTM2G
OBSCN OPRD1 OXSR1 P2RX7 PACSIN3 PAK1 PAK2 PAK3 PAK4 PAK5 PAK6 PANX2 PAX5 PDE6G PDE6H PDGFB PDGFRA PDGFRB PDPK1 PDPK2P PEAK1 PEBP1 PFKFB1 PHB1 PHETA1
PHIP PHKG1 PHKG2 PHLDA3 PIANP PIAS4 PIK3R2 PIK3R4 PIM1 PIM2 PIM3 PIN1 PINK1 PKD1 PKDCC PKIA PKIG PKMYT1 PKN1 PKN2 PKN3 PLCE1 PLCG1 PLCG2 PLEKHG2
PLEKHG5 PLG PLK1 PLK2 PLK3 PLK5 PML PNCK POMK PPP1R12C PPP1R13B PPP1R13L PPP1R16A PPP1R27 PRAG1 PRKAA1 PRKACA PRKACB PRKACG PRKAR1A PRKAR1B PRKAR2A PRKAR2B PRKCA PRKCB
PRKCD PRKCE PRKCG PRKCH PRKCI PRKCQ PRKCZ PRKD1 PRKD2 PRKD3 PRKG1 PRKG2 PRKN PRKX PRKY PROC PROK1 PROP1 PROZ PRR12 PRR30 PRSS27 PRSS3 PRSS36 PRSS3P2
PRSS42P PRSS45P PRSS50 PRSS55 PRSS8 PRTN3 PSD PSEN1 PSEN2 PSKH1 PSKH2 PSMD11 PSMD4 PTGDR2 PTK2 PTK2B PTK6 PTK7 PTPN11 PTPN23 PTPRN PXK PXN RAC1 RACGAP1
RAD23B RAD50 RAF1 RAPGEF1 RAPGEF3 RASA1 RASD2 RASSF1 RB1 RB1CC1 RBCK1 RBL1 RBL2 RBM45 RELA REN RET RIN1 RIOK3 RIPK1 RIPK2 RIPK3 RIPK4 RNF31 ROCK1
ROCK2 ROR1 ROR2 ROS1 RPS6KA1 RPS6KA2 RPS6KA3 RPS6KA4 RPS6KA6 RPS6KB1 RPS6KB2 RPS6KC1 RPS6KL1 RTEL1 RTN4 RTN4RL2 RUNX3 RUSC1 RUSC2 RYK S1PR2 SAMD1 SAPCD2 SBK1 SBK2
SBK3 SCYL1 SCYL2 SEMA4C SETD5 SFN SFPQ SGK2 SGK3 SGSM3 SH2B2 SH2D1A SH2D3A SH2D3C SH2D5 SH2D6 SH3BP1 SH3D19 SH3GLB1 SH3GLB2 SH3KBP1 SH3PXD2A SH3PXD2B SH3RF1 SH3RF2
SH3RF3 SH3TC1 SH3TC2 SHANK2 SHANK3 SHB SHC1 SHC2 SHD SHE SHISA7 SHROOM3 SIK1 SIK2 SIK3 SIRT1 SKAP1 SLA SLA2 SLK SLX4 SMAD3 SMAD6 SMPD3 SOCS1
SOCS3 SOCS7 SORBS1 SORBS2 SORBS3 SOS1 SOS2 SOX2 SPACA3 SPATA13 SPEG SPHK2 SPRED3 SQSTM1 SRC SRCIN1 SRMS SRPK1 SRPK2 SRPK3 SSTR3 STAC STAC2 STAC3 STAT1
STAT3 STK11 STK17B STK24 STK25 STK26 STK3 STK31 STK32A STK32B STK32C STK33 STK35 STK36 STK38 STK38L STK4 STK40 STKLD1 STMN4 STRADA STRADB STUB1 STYK1 SUMO1
SUMO2 SYK SYN1 TAF1 TAOK1 TAOK2 TAOK3 TBCK TBX1 TEC TEK TERF2 TERT TESK2 TEX14 TFAP4 TGFA TGFB1 TGFBR1 TGFBR2 TICAM1 TIE1 TLK1 TLR9 TLX2
TMEM102 TMEM151A TMEM184A TMEM198 TMPRSS15 TMPRSS6 TMUB1 TNFRSF11A TNFRSF4 TNFSF11 TNIK TNK1 TNK2 TNNI3K TNRC18 TP53 TP53BP2 TP73 TRAF2 TRAF4 TRAF5 TRAF6 TRAF7 TRIB1 TRIB2
TRIB3 TRIM28 TRIO TRPM7 TRPV4 TSSK1B TSSK2 TSSK3 TSSK4 TSSK6 TTBK1 TTBK2 TTK TTLL11 TTN TUBB TXK TYK2 TYRO3 UBC UBD UBE2D1 UBE2E1 UBL4A UBL4B
UBQLN1 UBQLNL UBXN1 UHMK1 ULK1 ULK2 ULK3 ULK4 USH1G USP4 UTS2R VAV1 VAV2 VAV3 VDR VRK1 VRK2 VRK3 VTN WNK1 WNK2 WNK3 WNK4 WNT10B WT1
XYLT1 YES1 YWHAB YWHAE YWHAG YWHAQ YWHAZ ZAP70 ZEB2 ZNF579 ZNRF4
